Compound: DESLANOSIDE
Species: Homo sapiens
Database: Probes & Drugs

Targets (9):
- ATP1A1 (ATPase Na+/K+ transporting subunit alpha 1): inhibitor
- ATP1A2 (ATPase Na+/K+ transporting subunit alpha 2): inhibitor; drug target
- ATP1A3 (ATPase Na+/K+ transporting subunit alpha 3): inhibitor; drug target
- ATP1A4 (ATPase Na+/K+ transporting subunit alpha 4): inhibitor; drug target
- ATP1B1 (ATPase Na+/K+ transporting subunit beta 1): inhibitor; drug target
- ATP1B2 (ATPase Na+/K+ transporting subunit beta 2): inhibitor; drug target
- ATP1B3 (ATPase Na+/K+ transporting subunit beta 3): inhibitor; drug target
- FXYD2 (FXYD domain containing ion transport regulator 2): inhibitor; drug target
- MAPT (microtubule associated protein tau): biochemical pActivity 7.1
